ribonucleoside-diphosphate reductase complex
Macaca mulatta, Gene Ontology annotations

An enzyme complex composed of 2-4 or more subunits, which usually contains nonheme iron and requires ATP for catalysis. Catalyzes the formation of 2'-deoxyribonucleoside diphosphate from ribonucleoside diphosphate, using either thioredoxin disulfide or glutaredoxin disulfide as an acceptor.

Identifier: GO:0005971
Synonyms: ribonucleotide reductase complex; RNR complex
Parent terms: is a oxidoreductase complex; part of cytosol
Aspect: cellular component
Evidence codes: IBA biological aspect of ancestor; IEA electronic annotation

Genes annotated directly (3):
- RRM1 (ribonucleotide reductase catalytic subunit M1): part of, IBA; IEA
- RRM2 (ribonucleotide reductase regulatory subunit M2): part of, IEA
- RRM2B (ribonucleotide reductase regulatory TP53 inducible subunit M2B): part of, IEA
